Organism: Mus musculus
Source: Gene Ontology annotations
Aspect: biological process
Evidence codes: IEA electronic annotation; ISO sequence orthology; ISS sequence or structural similarity

Genes annotated directly (3):
- Mettl3 (methyltransferase 3, N6-adenosine-methyltransferase complex catalytic subunit): involved in, ISS; ISO
- Nck1 (non-catalytic region of tyrosine kinase adaptor protein 1): involved in, IEA; ISO
- Ythdf2 (YTH N6-methyladenosine RNA binding protein 2): involved in, ISS; ISO

GO term: positive regulation of cap-independent translational initiation
Any process that activates or increases the frequency, rate or extent of cap-independent translational initiation.
Identifier: GO:1903679
Synonyms: up regulation of cap-independent translational initiation; up-regulation of cap-independent translational initiation; upregulation of cap-independent translational initiation
Parent terms: is a regulation of cap-independent translational initiation; is a positive regulation of cytoplasmic translational initiation
Regulates: positively regulates cap-independent translational initiation
